Gene set: Lamivudine
Species: Homo sapiens
Database: Harmonizome dataset DrugBank Drug Targets
Link: http://www.drugbank.ca/drugs/DB00709
Set type: drug
Association: protein-drug associations by manual literature curation
Measurement: association by literature curation

Genes (17):
ABCC1, ABCC2, ABCC3, ABCC4, ABCG2, CMPK1, DCK, NME1, NME2, NT5C, PCYT1A, PCYT2, PGK1, SLC22A1, SLC22A2, SLC22A3, SLC22A6
